HOXB5 (Homo sapiens): relations recorded in curated interaction databases

HOXB5 interacts with ACTB (BioGRID) [PMID 26186194]; ASB6 (IntAct/BioGRID) [PMID 32296183]; ATP6V0A1 (IntAct/BioGRID) [PMID 26186194, 28514442]; ATP6V0A2 (BioGRID) [PMID 26186194]; AXIN2 (IntAct/BioGRID) [PMID 32296183]; C12orf75 (IntAct/BioGRID) [PMID 28514442, 33961781]; CADPS (BioGRID) [PMID 32296183]; CALCOCO2 (IntAct/BioGRID) [PMID 32296183]; CARD9 (IntAct/BioGRID) [PMID 32296183]; CCDC136 (BioGRID) [PMID 32296183]; CCDC88B (IntAct/BioGRID) [PMID 32296183]; CCNY (IntAct/BioGRID) [PMID 26186194, 28514442, 33961781]; CCNYL1 (IntAct/BioGRID) [PMID 26186194, 28514442, 33961781]; CEP70 (IntAct/BioGRID) [PMID 32296183]; CNFN (IntAct/BioGRID) [PMID 32296183]; CNTN1 (IntAct/BioGRID) [PMID 26186194, 28514442, 33961781]; CSNK1G2 (BioGRID) [PMID 26186194]; CSNK2B (IntAct/BioGRID) [PMID 32296183]; CTBP1 (IntAct/BioGRID) [PMID 25416956, 31515488]; CTBP2 (IntAct/BioGRID) [PMID 25416956, 32296183]; CTNNBL1 (IntAct/BioGRID) [PMID 26186194, 28514442, 33961781]; CYB5R3 (BioGRID) [PMID 26186194]; CYSRT1 (IntAct/BioGRID) [PMID 32296183]; EFR3A (IntAct/BioGRID) [PMID 26186194, 28514442, 33961781]; EFR3B (IntAct/BioGRID) [PMID 26186194, 28514442, 33961781].
HOXB5 interacts with EIF2S2 (BioGRID) [PMID 26186194]; ERICH5 (IntAct/BioGRID) [PMID 26186194, 28514442]; FYN (IntAct/BioGRID) [PMID 26186194, 28514442]; GNA11 (BioGRID) [PMID 26186194]; GNA13 (BioGRID) [PMID 26186194]; GNAO1 (IntAct/BioGRID) [PMID 26186194, 28514442]; GNAQ (IntAct/BioGRID) [PMID 26186194, 28514442]; GNAZ (IntAct/BioGRID) [PMID 26186194, 28514442, 33961781]; GNB4 (IntAct/BioGRID) [PMID 26186194, 28514442]; GOLGA2 (IntAct/BioGRID) [PMID 32296183]; GOLGA6A (IntAct/BioGRID) [PMID 32296183]; GOLGA6L9 (IntAct/BioGRID) [PMID 32296183]; H1-3 (IntAct/BioGRID) [PMID 26186194, 28514442, 33961781]; HAP1 (IntAct/BioGRID) [PMID 32296183]; HDGFL2 (IntAct/BioGRID) [PMID 26186194, 28514442]; HOMER3 (IntAct/BioGRID) [PMID 32296183]; HOOK2 (IntAct/BioGRID) [PMID 32296183]; HOXC4 (IntAct/BioGRID) [PMID 26186194, 28514442, 33961781]; HRAS (IntAct/BioGRID) [PMID 26186194, 28514442]; HSF2BP (IntAct/BioGRID) [PMID 32296183]; IQGAP1 (BioGRID) [PMID 26186194]; KIFAP3 (IntAct/BioGRID) [PMID 32296183]; KRT31 (IntAct/BioGRID) [PMID 32296183]; KRT34 (IntAct/BioGRID) [PMID 32296183]; KRTAP1-1 (IntAct/BioGRID) [PMID 32296183].
HOXB5 interacts with KRTAP10-6 (IntAct/BioGRID) [PMID 32296183]; KRTAP10-8 (IntAct/BioGRID) [PMID 32296183]; KRTAP6-3 (BioGRID) [PMID 32296183]; LDOC1 (IntAct/BioGRID) [PMID 32296183]; LYN (IntAct/BioGRID) [PMID 26186194, 28514442, 33961781]; MAGEA11 (IntAct/BioGRID) [PMID 25416956, 32296183]; MEAK7 (BioGRID) [PMID 26186194]; MEOX2 (BioGRID) [PMID 32296183]; MID2 (IntAct/BioGRID) [PMID 32296183]; MTUS2 (IntAct/BioGRID) [PMID 32296183]; MYC (IntAct) [PMID 21150319]; NEFL (BioGRID) [PMID 26186194]; NFKBID (IntAct/BioGRID) [PMID 32296183]; NKX2-1 (BioGRID) [PMID 21677782]; NUP155 (IntAct/BioGRID) [PMID 26186194, 28514442, 33961781]; NUP35 (IntAct/BioGRID) [PMID 26186194, 28514442]; OIP5 (IntAct/BioGRID) [PMID 32296183]; PAG1 (IntAct/BioGRID) [PMID 26186194, 28514442, 33961781]; PALM (IntAct/BioGRID) [PMID 26186194, 28514442]; PBX1 (IntAct/BioGRID) [PMID 32296183]; PBX2 (IntAct/BioGRID) [PMID 32296183]; PBX4 (IntAct/BioGRID) [PMID 32296183]; PDE4DIP (IntAct/BioGRID) [PMID 32296183]; PHF19 (IntAct/BioGRID) [PMID 32296183]; PLXND1 (IntAct/BioGRID) [PMID 32296183].
HOXB5 interacts with PRDM14 (IntAct/BioGRID) [PMID 32296183]; PROCR (BioGRID) [PMID 26186194]; RAB2A (BioGRID) [PMID 26186194]; RBM12 (BioGRID) [PMID 26186194]; RCHY1 (BioGRID) [PMID 26496426]; SIRT1 (IntAct/BioGRID) [PMID 26186194, 28514442, 33961781]; SIRT5 (IntAct/BioGRID) [PMID 26186194, 28514442, 33961781]; SMPDL3B (BioGRID) [PMID 26186194]; SRC (IntAct/BioGRID) [PMID 26186194, 28514442, 33961781]; STXBP5L (BioGRID) [PMID 25002582]; SVIP (IntAct/BioGRID) [PMID 26186194, 28514442]; TBC1D26 (BioGRID) [PMID 32296183]; TEKT4 (IntAct/BioGRID) [PMID 32296183]; TEX11 (IntAct/BioGRID) [PMID 32296183]; TLE5 (IntAct/BioGRID) [PMID 32296183]; TRAF1 (IntAct/BioGRID) [PMID 32296183]; TRAF2 (IntAct/BioGRID) [PMID 32296183]; TRAF4 (IntAct/BioGRID) [PMID 32296183]; TRIB3 (IntAct/BioGRID) [PMID 32296183]; TRIM11 (BioGRID) [PMID 26186194, 33961781]; TRIM23 (IntAct/BioGRID) [PMID 25416956, 32296183]; TRIM27 (IntAct/BioGRID) [PMID 32296183]; TRIM54 (IntAct/BioGRID) [PMID 32296183]; UBTD2 (IntAct/BioGRID) [PMID 28514442]; ULBP2 (IntAct/BioGRID) [PMID 26186194, 28514442].
HOXB5 interacts with USH1G (IntAct/BioGRID) [PMID 32296183]; VPS37C (IntAct/BioGRID) [PMID 28514442, 33961781]; VPS52 (IntAct/BioGRID) [PMID 32296183]; YES1 (IntAct/BioGRID) [PMID 26186194, 28514442, 33961781]; ZC4H2 (IntAct/BioGRID) [PMID 32296183]; ZMYND12 (IntAct/BioGRID) [PMID 32296183]; ZNF286A (IntAct/BioGRID) [PMID 32296183]; ZNF552 (IntAct/BioGRID) [PMID 32296183]; ZNF655 (IntAct/BioGRID) [PMID 32296183]; ZNF774 (IntAct/BioGRID) [PMID 32296183]; ZRANB1 (IntAct/BioGRID) [PMID 32296183].